Organism: Homo sapiens
Source: miEAA, NPInter precursor

microRNAs (1):
- hsa-mir-6807

microRNA set: CTD-2302E22.2
